Organism: Homo sapiens
Source: Harmonizome dataset DisGeNET Gene-Disease Associations
Set type: disease
Association: gene-disease associations curated from genetic association studies
Measurement: genetic association by data aggregation from genome-wide association and other genetic association studies

Genes (10):
CALCA, FOXI1, FOXI3, FOXN1, FRAS1, GCM2, HOXA3, PAX8, RIPPLY3, TBX1

Gene list: Congenital Diverticulum Of Pharynx
Link: https://www.disgenet.org/browser/0/1/0/C0392485
